sodium channel complex
Drosophila melanogaster, Gene Ontology annotations

An ion channel complex through which sodium ions pass.

Identifier: GO:0034706
Parent terms: is a cation channel complex
Child terms with annotated genes: voltage-gated sodium channel complex (3)
Aspect: cellular component
Evidence codes: IBA biological aspect of ancestor; IPI physical interaction

Genes annotated directly (3):
- unc80 (uncoordinated 80): part of, IBA
- ppk19 (pickpocket 19): part of, IPI with ppk30 PMID:36319833
- ppk30 (pickpocket 30): part of, IPI with ppk19 PMID:36319833

Further genes annotated to more specific terms (3):
- Ca-alpha1T (Ca[2+]-channel protein alpha[[1]] subunit T)
- para (paralytic)
- NaCP60E (Na channel protein 60E)
